L-histidine catabolic process
Rattus norvegicus, Gene Ontology annotations

The chemical reactions and pathways resulting in the breakdown of L-histidine.

Identifier: GO:0006548
Synonyms: histidine breakdown; histidine catabolism; histidine degradation
Parent terms: is a amino acid catabolic process; is a aromatic amino acid catabolic process; is a imidazole-containing compound catabolic process; is a proteinogenic amino acid catabolic process
Aspect: biological process
Evidence codes: IBA biological aspect of ancestor; IDA direct assay; IEA electronic annotation; ISO sequence orthology

Genes annotated directly (4):
- Amdhd1 (amidohydrolase domain containing 1): involved in, IEA
- Hal (histidine ammonia lyase): acts upstream of or within, ISO | involved in, IDA PMID:12376330; IEA; IBA
- Hdc (histidine decarboxylase): acts upstream of or within, ISO | involved in, IDA PMID:12204113; IDA PMID:14622303; IDA PMID:4449071; IDA PMID:5898; 4 more
- Uroc1 (urocanate hydratase 1): involved in, IBA; IEA; ISO
